Organism: Homo sapiens
Source: Enrichr library Rare Diseases AutoRIF ARCHS4 Predictions
Set type: genes associated with a disease
Resource: https://amp.pharm.mssm.edu/geneshot/

Genes (200):
SLC7A3 BRD3 HMGB3 SLC16A1 OSTC LRRN1 SINHCAF PHC1 NANOGP8 SRP9 SMO ZNF738 ZNF462 POU5F1 CXADR ABHD12B SERINC5 ZSCAN10 SLIT2 MORF4L1 IGF2BP1 NR6A1 NUDT15 ACAT2 NANOG
CHD7 EIF4E TCEAL9 GRPR CSRP2 TERF1 JADE1 TPI1 MTA3 HHLA1 CLDN6 FKBP3 KLHL23 ZFHX4 C13orf42 TCF7L1 NLGN4X RPL39L CNMD CDH2 SEMA6A LOC102724560 SOX2 MDK HELLS
HNRNPA1 MRPL22 TEAD2 BCL9 IDH1 USP22 YWHAE PTBP2 RCOR2 GLI3 BEND3 ZNF423 FLVCR1 GJC1 SEPHS1 L1TD1 GPC6 RAB3B SALL1 TSPAN6 DNMT3B EXTL2 VRTN CDON SLC39A10
LDHB MSH2 TUSC3 PPAT RCN2 USP44 RBPMS2 GULP1 SFRP1 CA14 CNTNAP2 MEST PTPRG FGFR1 NXN CECR2 PAICS ZIC2 BCAT1 LSM12 ZNF286A IGDCC4 NIPSNAP1 SUMO1 SKIL
SUMO2 HACD3 VASH2 VANGL2 AGO1 NINL H2AZ1 FBN3 APELA PLEKHA5 TMEM97 RASL11B POLR3G SALL4 AK4 XRCC5 C17orf75 ALDH7A1 DNMT3A FZD7 CYP2S1 SSB ZNF532 RBBP4 TMTC3
ARMCX2 SNRPN HSPE1 PSIP1 ANKRD18CP CNIH4 TCF7L2 FZD3 PSMB5 IL17RD CACHD1 C18orf54 WNK3 TET1 GPC4 NASP TRIM71 WNT3 ZFP42 TMEM98 ANP32E BAG4 CBX5 PSMB6 HDAC2
MFAP2 MYH10 CTC-359D24.3 PDHB CD24 ZNF281 GINS1 KNOP1 HAUS1 BMPR1A PRDM14 OTX2 LIN28A DPPA4 IGF2BP3 ENAH CRIPTO CBX2 MRPL42 CRIPTO3 ARID3B WASF3 PSAT1 ZNF93 ZIC5
LIN28B ZNF121 LARP7 RP11-255H23.2 GPR176 HMGN3 TRIM24 TRIM59 SALL2 EFS MID1 SDK2 ADAMTS19 TGIF1 BEX3 SLC7A8 TCEAL8 RP11-240B13.2 EIF2S3 CCNG1 SKIDA1 ADH5 AASS OCLN NAA15

Set: Corpus callosum dysgenesis hypopituitarism
